Organism: Drosophila melanogaster
Source: Alliance of Genome Resources curated wild-type expression

Genes expressed here (1):
- Tdc2 (Tyrosine decarboxylase 2): (adult stage, in situ reporter) PMID:25535793; (adult stage, in situ reporter) PMID:23103875

Structure: octopaminergic VPM4 neuron
Octopaminergic neuron of the VM cluster, whose cell body is located posterior to that of OA-VPM3, and slightly lateral, in the labial segment of the adult brain. Its main neurite projects to the ventral esophagus where it crosses the midline. Its secondary neurite shares the tract with OA-VPM3, running further along the posterior margin of the antennal lobe to the anterior superior medial protocerebrum. There it turns posteriorly and medially to cross the midline again along the dorsal margin of the fan-shaped body. Various processes branch off the main and secondary neurites, innervating the contralateral superior, inferior and ventrolateral protocerebra, the whole contralateral gamma lobe and spur of the mushroom body, the subesophageal zone and the ipsilateral middle inferior lateral and middle inferior medial protocerebra (Busch et al., 2009, Busch and Tanimoto, 2010). There is one neuron of this type in each hemisphere. It is synapsed to the MVP2 neuron in mushroom body gamma lobe slice 1 and is involved in food odor attraction (Sayin et al., 2019).
Identifier: FBbt:00110152
Synonyms: OA-VPM4; ventral paired median octopaminergic neuron 4
Parent terms: is a adult mushroom body modulatory input neuron; is a mushroom body octopaminergic neuron; is a adult labial octopaminergic VM neuron; is a adult octopaminergic subesophageal VPM neuron
